acrosome assembly
Gallus gallus, Gene Ontology annotations

The formation of the acrosome from the spermatid Golgi.

Identifier: GO:0001675
Synonyms: acrosome formation
Parent terms: is a developmental process involved in reproduction; is a cellular component assembly involved in morphogenesis; is a cellular process involved in reproduction in multicellular organism; is a secretory granule organization; is a organelle assembly; part of spermatid development
Child terms with annotated genes: proacrosomal vesicle fusion (1)
Aspect: biological process
Evidence codes: IBA biological aspect of ancestor; IEA electronic annotation; ISS sequence or structural similarity

Genes annotated directly (1):
- CFAP65 (cilia and flagella associated protein 65): involved in, IEA; ISS

Genes annotated directly: involved in, IBA (7):
ZPBP1, AGFG1, ZPBP2, LOC425470, A0A3Q2UBU5, SPACA1, A0A8V0X2W5

Genes annotated directly: involved in, IEA (6):
- A0A8V1ADX9
- ACRBP (acrosin binding protein)
- PLN (phospholamban)
- RFX2 (regulatory factor X2)
- SLC9A8 (solute carrier family 9 member A8)
- VPS13B (vacuolar protein sorting 13 homolog B)

Further genes annotated to more specific terms (1):
SOX30
